MP_ABNORMAL_RETINA_NERVE_FIBER_LAYER_MORPHOLOGY
Mus musculus, MSigDB 2026.2.Mm, Mammalian Phenotype Ontology

any structural anomaly of the layer of the retina formed by expansion of the fibers of the optic nerve

Exact source: MP:0006303

Members (17):
Aspa, Atoh7, Fasl, Grn, Gucy1a1, Itga6, Lrp5, Nr1h2, Nr2e1, Opa1, Opa3, Pax2, Pde6b, Pou4f2, Sh3pxd2b, Sod1, Tspan12
